Organism: Homo sapiens
Source: Harmonizome dataset GeneRIF Biological Term Annotations
Set type: biological term
Association: gene-biological term associations from literature-supported statements describing functions of genes
Measurement: association by literature curation

Genes (10):
- IL18RAP (interleukin 18 receptor accessory protein)
- CD14 (CD14 molecule)
- TIRAP (TIR domain containing adaptor protein)
- TICAM2 (TIR domain containing adaptor molecule 2)
- IRF3 (interferon regulatory factor 3)
- IRF7 (interferon regulatory factor 7)
- MYD88 (MYD88 innate immune signal transduction adaptor)
- TRAF6 (TNF receptor associated factor 6)
- TICAM1 (TIR domain containing adaptor molecule 1)
- TLR4 (toll like receptor 4)

Gene set: tram
